Organism: Escherichia coli K-12
Source: Gene Ontology annotations
Aspect: molecular function
Evidence codes: EXP inferred from experiment; IBA biological aspect of ancestor; IEA electronic annotation

Genes annotated directly (2):
- narK (nitrate:nitrite antiporter NarK): enables, IEA; IBA
- narU: enables, EXP PMID:11967075; EXP PMID:18691156; IEA; IBA

GO term: nitrate transmembrane transporter activity
Enables the transfer of nitrate ions (NO3-) from one side of a membrane to the other.
Identifier: GO:0015112
Parent terms: is a transmembrane transporter activity
